Organism: Drosophila melanogaster
Source: Alliance of Genome Resources curated wild-type expression

Genes expressed here (4):
- Cyp4d21 (Cytochrome P450 4d21): (adult stage, immunohistochemistry) PMID:18716335; (adult stage, in situ reporter) PMID:18716335
- dsx (doublesex): (adult stage, in situ reporter) PMID:24991959
- Nup205 (Nucleoporin 205kD): (adult stage, in situ reporter) PMID:16594976
- ttk (tramtrack): (pupal stage, immunohistochemistry) PMID:10224262

Structure: vibrissal bristle
Bristle of anteroventral head, located under the eye and above the mouthparts (Eichler et al., 2024), on the gena (Stultz et al., 2006). There are approximately 15 of these on each side (Eichler et al., 2024).
Identifier: FBbt:00004130
Synonyms: Vib bristle; vibrissa
Parent terms: is a adult head bristle; part of gena
